brain capillary endothelial cell line
Homo sapiens, TISSUES (Jensen lab), knowledge channel; confidence from 1 to 5

Identifier: BTO:0003352
Parent terms: is a brain endothelium cell line
Aspect: BrendaTissueOBO

Genes annotated directly (1):
- CERCAM (cerebral endothelial cell adhesion molecule): confidence 4, UniProtKB-RC
